# 1700001C19Rik

Organism: Mus musculus
Source: miEAA, miRTarBase mature

microRNAs (3):
mmu-miR-3082-5p, mmu-miR-1896, mmu-miR-1199-5p
